Organism: Mus musculus
Source: miEAA, NPInter mature

microRNAs (4):
mmu-miR-192-5p, mmu-miR-215-5p, mmu-miR-96-5p, mmu-miR-182-5p

microRNA set: NONMMUG038646
